# SEMK2

Organism: Homo sapiens
Source: Enrichr library DepMap WG CRISPR Screens Broad CellLines 2019
Set type: genes whose CRISPR knockout reduces the fitness of a cancer cell line
Resource: https://depmap.org/

Genes (338):
ABCG1, ACLY, ADAT3, ADCY3, ADNP, ADSS2, AHCYL1, ALDH18A1, AP1G1, AP1M1, APC, ARHGAP45, ARID1A, ARMH3, ASF1B, ATIC, ATP1B3, ATP6V0A2, ATP6V0D1, ATXN7L3, B3GNT4, BAK1, BAZ1B, BCL11A, BCL2,
BLTP2, BRD8, BRIP1, BRPF1, C19orf25, C19orf67, CAB39, CAD, CALCB, CARM1, CARS2, CBFB, CBLN1, CCDC78, CCNC, CCND3, CD2BP2, CDH5, CDK13, CDK5RAP2, CDRT15P3, CDS2, CEP55, CEP68, CHLSN,
CHTOP, CIT, CLPS, COG6, COP1, COX10, COX4I1, CPAP, CR1L, CRAMP1, CSDE1, CTAGE9, CTBP2, CTU1, CYFIP1, CYP4F11, DAXX, DDX19B, DERL2, DET1, DHFR2, DIDO1, DLST, DNAJB11, DNAJC19,
DNMT1, DPF2, DPPA3, DPPA5, DROSHA, EBF1, ECT2L, EEIG2, EGLN2, EIF4E2, ELOF1, ELOVL1, EMC2, EMC6, EP300, ERCC4, ESPN, FAAP100, FANCF, FANCI, FANCL, FBXW11, FDFT1, FDX1, FECH,
FGFR1OP2, FKBP8, FLII, FLT3, FPGS, GART, GATAD2A, GCSH, GFPT1, GLRX3, GNA15, GOLGA6L6, GOLGA8N, GON4L, GPATCH1, GSTM3, GTF2F1, GTF2I, GTF3C3, H2AC14, H2AC18, H2BC10, H2BC15, HCRTR1, HEATR5B,
HIF1AN, HNRNPA1, HNRNPCL1, HNRNPUL2, HS6ST1, HSPA8, IKZF1, INTS12, IPPK, IREB2, ITPR1, KAT7, KCTD10, KDSR, KIF20A, KIFBP, KMT2A, KMT2B, KMT5A, KRT17, KRTAP10-9, KRTAP4-7, KRTAP5-1, KRTAP5-3, LAMTOR1,
LCE1E, LCMT1, LCN10, LDLR, LEO1, LIAS, LIG1, LIN54, LINC02875, LPAR5, LRWD1, LTBP3, MAML1, MAP1LC3B, MAP3K11, MARCHF5, MED13L, MED15, MED16, MED23, MED24, MED25, MED27, MEF2C, MEIS1,
MEN1, MGAT1, MIB1, MINDY2, MOK, MPHOSPH6, MT1B, MT1G, MT1X, MT2A, MTF1, MTHFD1, MYB, MZF1, NAMPT, NARF, NCLN, NFYA, NLRP13, NMNAT1, NPIPB5, NPIPB6, NUP58, OAT, OGDH,
OGFOD1, OGFR, OR1E2, OR2A1, OR4N2, OR7G2, OR8A1, OSBP, OVCA2, PAICS, PAN2, PBX2, PCDHA4, PDCL, PEDS1, PEX1, PFAS, PI4KB, PIK3CD, PLEKHN1, PMM2, POLR1G, PPCDC, PPP1R14B, PRAMEF17,
PRAMEF5, PRKAR1A, PRODH, PRPF39, PSAT1, PSME2, PTAR1, PTTG1, RAB10, RAB11A, RAB5C, RAC3, RAD1, RB1CC1, RBM15, RBM34, RBM4, RBSN, RBX1, RER1, RFFL, RFK, RFWD3, RHOA, RNF31,
RPIA, RPL26L1, RPP25L, RUNX1, SEMA6B, SET, SFR1, SLC20A1, SLC39A10, SLC4A5, SLC4A7, SLC5A3, SLC71A1, SLX4, SMARCA4, SMARCA5, SMARCC1, SMUG1, SMURF1, SPDYE1, SPTSSA, STAMBP, STK11, STK40, STMN1,
STN1, STXBP1, SUPT20H, SYVN1, TADA1, TADA2B, TAF5L, TAF6L, TBC1D3F, TBL1XR1, TBP, TEF, TGFBRAP1, TIGD1, TM7SF2, TM9SF2, TMEM240, TMEM41B, TMEM82, TRAF2, TRMT6, TRNAU1AP, TSC2, TUBD1, TUSC2,
TWF1, TYMS, UBE2G2, UBE2T, UCN, UMPS, UPF3A, UQCC1, UQCC2, UQCC3, UQCR10, UROS, USH1G, USP17L5, VPS16, VPS39, VPS45, VPS52, VPS72, VPS8, WBP1L, WDR48, WDR59, WDTC1, YPEL1,
YTHDF2, ZBTB45, ZBTB7A, ZC3H13, ZEB2, ZNF100, ZNF335, ZNF425, ZNF469, ZNF506, ZNF629, ZNF728, ZZZ3
